Organism: Rattus norvegicus
Source: Gene Ontology annotations
Aspect: biological process
Evidence codes: ISO sequence orthology; ISS sequence or structural similarity

Genes annotated directly (3):
- Tlr2 (toll-like receptor 2): acts upstream of or within, ISO | involved in, ISO
- Mir105 (microRNA 105): involved in, ISO
- Tlr6 (toll-like receptor 6): acts upstream of or within, ISO | involved in, ISO

Genes annotated directly: involved in, ISS; ISO (4):
- Cd14 (CD14 molecule)
- Cd36 (CD36 molecule)
- Cd36l1 (CD36 molecule like 1)
- LOC134486712 (platelet glycoprotein 4-like)

GO term: cellular response to diacyl bacterial lipopeptide
Any process that results in a change in state or activity of a cell (in terms of movement, secretion, enzyme production, gene expression, etc.) as a result of a diacylated bacterial lipopeptide stimulus.
Identifier: GO:0071726
Synonyms: cellular response to diacylated bacterial lipoprotein
Parent terms: is a cellular response to bacterial lipopeptide; is a response to diacyl bacterial lipopeptide
